Organism: Aspergillus nidulans FGSC A4
Source: Gene Ontology annotations
Aspect: molecular function
Evidence codes: IBA biological aspect of ancestor

Genes annotated directly (1):
- ANIA_05904 (uncharacterized protein): enables, IBA

GO term: long-chain fatty acyl-CoA binding
Binding to a long-chain fatty acyl-CoA, any derivative of coenzyme A in which the sulfhydryl group is in a thioester linkage with a long-chain fatty-acyl group. A long-chain fatty acid has an aliphatic tail containing 13 to 22 carbons.
Identifier: GO:0036042
Synonyms: long-chain fatty acyl-coenyme A binding
Parent terms: is a fatty-acyl-CoA binding
